Gene list: PMC3796543-pone.0077060.s001.xls-DOWN GENES-Unnamed 1
Species: Homo sapiens
Database: Enrichr library Rummagene signatures
Study: PMC3796543
Set type: gene sets mined from supplementary tables of open-access papers
Resource: https://rummagene.com/

Labelled down (70):
- AAK1 (AP2 associated kinase 1)
- ABCG2 (ATP binding cassette subfamily G member 2 (JR blood group))
- ACTR2 (actin related protein 2)
- ATM (ATM serine/threonine kinase)
- AUTS2 (activator of transcription and developmental regulator AUTS2)
- BHLHE41 (basic helix-loop-helix family member e41)
- CA12 (carbonic anhydrase 12)
- CAMK2D (calcium/calmodulin dependent protein kinase II delta)
- CAV1 (caveolin 1)
- CEP68 (centrosomal protein 68)
- CIZ1 (CDKN1A interacting zinc finger protein 1)
- CLU (clusterin)
- CPNE4 (copine 4)
- CRACDL (CRACD like)
- CTTNBP2NL (CTTNBP2 N-terminal like)
- EYA2 (EYA transcriptional coactivator and phosphatase 2)
- FBXO41 (F-box protein 41)
- FGFR2 (fibroblast growth factor receptor 2)
- FILIP1L (filamin A interacting protein 1 like)
- FREM2 (FRAS1 related extracellular matrix 2)
- GCFC2 (GC-rich sequence DNA-binding factor 2)
- GRB10 (growth factor receptor bound protein 10)
- HIPK2 (homeodomain interacting protein kinase 2)
- HUNK (hormonally up-regulated Neu-associated kinase)
- JHY (junctional cadherin complex regulator)
- KAZN (kazrin, periplakin interacting protein)
- KIF16B (kinesin family member 16B)
- KLHL29 (kelch like family member 29)
- KMT5B (lysine methyltransferase 5B)
- KRCC1 (lysine rich coiled-coil 1)
- LAMA3 (laminin subunit alpha 3)
- LRRCC1 (leucine rich repeat and coiled-coil centrosomal protein 1)
- MACROD2 (mono-ADP ribosylhydrolase 2)
- MAP4 (microtubule associated protein 4)
- MAPT (microtubule associated protein tau)
- MAVS (mitochondrial antiviral signaling protein)
- MPRIP (myosin phosphatase Rho interacting protein)
- MTUS1 (microtubule associated scaffold protein 1)
- MYH9 (myosin heavy chain 9)
- NFATC1 (nuclear factor of activated T cells 1)
- NHS (NHS actin remodeling regulator)
- NRIP1 (nuclear receptor interacting protein 1)
- PCED1B (PC-esterase domain containing 1B)
- PGR (progesterone receptor)
- PHF2 (PHD finger protein 2)
- PHLDA1 (pleckstrin homology like domain family A member 1)
- PIK3R1 (phosphoinositide-3-kinase regulatory subunit 1)
- PPP1R3B (protein phosphatase 1 regulatory subunit 3B)
- PUM3 (pumilio RNA binding family member 3)
- RASEF (RAS and EF-hand domain containing)
- RBBP6 (RB binding protein 6, ubiquitin ligase)
- SCAPER (S-phase cyclin A associated protein in the ER)
- SDC2 (syndecan 2)
- SECISBP2L (SECIS binding protein 2 like)
- SH3KBP1 (SH3 domain containing kinase binding protein 1)
- SHROOM3 (shroom family member 3)
- SIK3 (SIK family kinase 3)
- SLC1A4 (solute carrier family 1 member 4)
- SLC35C1 (solute carrier family 35 member C1)
- SOX9 (SRY-box transcription factor 9)
- SPATS2L (spermatogenesis associated serine rich 2 like)
- STXBP1 (syntaxin binding protein 1)
- SULF2 (sulfatase 2)
- TAX1BP1 (Tax1 binding protein 1)
- TRIP11 (thyroid hormone receptor interactor 11)
- UCHL1 (ubiquitin C-terminal hydrolase L1)
- USP8 (ubiquitin specific peptidase 8)
- UST (uronyl 2-sulfotransferase)
- ZNF629 (zinc finger protein 629)
- ZNF638 (zinc finger protein 638)
